syndactyly type 4
Mus musculus, Alliance of Genome Resources disease annotations

A syndactyly characterized by complete bilateral syndactyly involving all digits 1 to 5 that has material basis in heterozygous mutation of a SHH regulatory element in intron 5 of the LMBR1 gene on chromosome 7q36.3.

Identifier: DOID:0111818
Synonyms: Haas type polysyndactyly; Haas type syndactyly; SD4; SDTY4; syndactyly type IV
Parent terms: is a autosomal dominant disease; is a syndactyly; is a polydactyly
Evidence codes: IEA electronic annotation

Associated genes (2):
- Lmbr1 (limb region 1): implicated via orthology, IEA based on LMBR1 (Hsa)
- Shh (sonic hedgehog signaling molecule): implicated via orthology, IEA based on SHH (Hsa)
